microRNA set: positive regulation of interleukin-6 production
Species: Homo sapiens
Database: miEAA, miRPathDB GO Biological process mature

microRNAs (6):
hsa-miR-146b-5p, hsa-miR-21-5p, hsa-miR-130a-3p, hsa-miR-106a-5p, hsa-miR-451a, hsa-miR-146a-5p
